PMC6745489 F5
Homo sapiens, Enrichr library PFOCR Pathways 2023

Study: PMC6745489
Set type: genes read from a pathway figure of a published paper
Resource: https://pfocr.wikipathways.org/

Genes (32):
- LPL (lipoprotein lipase)
- TRPC5 (transient receptor potential cation channel subfamily C member 5)
- GPAA1 (glycosylphosphatidylinositol anchor attachment 1)
- MAD2L2 (mitotic arrest deficient 2 like 2)
- SRPK2 (SRSF protein kinase 2)
- POLK (DNA polymerase kappa)
- BCR (BCR activator of RhoGEF and GTPase)
- C1QBP (complement C1q binding protein)
- SRSF6 (serine and arginine rich splicing factor 6)
- MYPN (myopalladin)
- P4HA2 (prolyl 4-hydroxylase subunit alpha 2)
- DDX39B (DExD-box helicase 39B)
- PRRC2A (proline rich coiled-coil 2A)
- CCL28 (C-C motif chemokine ligand 28)
- PIGT (phosphatidylinositol glycan anchor biosynthesis class T)
- CPSF1 (cleavage and polyadenylation specific factor 1)
- TP53 (tumor protein p53)
- APC (APC regulator of Wnt signaling pathway)
- ALYREF (Aly/REF export factor)
- EIF3E (eukaryotic translation initiation factor 3 subunit E)
- NEB (nebulin)
- SETDB1 (SET domain bifurcated histone lysine methyltransferase 1)
- DES (desmin)
- PTEN (phosphatase and tensin homolog)
- RNPS1 (RNA binding protein with serine rich domain 1)
- SPTB (spectrin beta, erythrocytic)
- SYNE1 (spectrin repeat containing nuclear envelope protein 1)
- HIPK2 (homeodomain interacting protein kinase 2)
- MAX (MYC associated transcriptional regulator X)
- UPF3A (UPF3A regulator of nonsense mediated mRNA decay)
- RBM39 (RNA binding motif protein 39)
- MNT (MAX network transcriptional repressor)
